Organism: Homo sapiens
Source: miEAA, NPInter mature

microRNAs (64):
- hsa-miR-193a-3p
- hsa-miR-4291
- hsa-miR-4782-3p
- hsa-miR-499a-3p
- hsa-miR-219a-1-3p
- hsa-miR-3136-5p
- hsa-miR-192-3p
- hsa-miR-1226-3p
- hsa-miR-4269
- hsa-miR-205-3p
- hsa-miR-516b-3p
- hsa-miR-574-3p
- hsa-miR-548d-3p
- hsa-miR-338-3p
- hsa-miR-506-3p
- hsa-miR-4276
- hsa-miR-216b-5p
- hsa-miR-3162-5p
- hsa-miR-135b-3p
- hsa-miR-4320
- hsa-miR-1200
- hsa-miR-526b-3p
- hsa-miR-592
- hsa-miR-892a
- hsa-miR-877-3p
- hsa-miR-4287
- hsa-miR-873-5p
- hsa-miR-214-3p
- hsa-miR-4323
- hsa-miR-211-5p
- hsa-miR-6766-3p
- hsa-miR-143-3p
- hsa-miR-204-5p
- hsa-miR-588
- hsa-miR-513b-5p
- hsa-miR-3145-3p
- hsa-miR-3139
- hsa-miR-124-3p
- hsa-miR-483-3p
- hsa-miR-21-3p
- hsa-miR-1246
- hsa-miR-4267
- hsa-miR-412-3p
- hsa-miR-185-3p
- hsa-miR-3163
- hsa-miR-151a-3p
- hsa-miR-2114-3p
- hsa-miR-544b
- hsa-miR-761
- hsa-miR-1225-3p
- hsa-miR-943
- hsa-miR-1270
- hsa-miR-193b-3p
- hsa-miR-4297
- hsa-miR-3188
- hsa-miR-660-5p
- hsa-miR-6088
- hsa-miR-28-3p
- hsa-miR-708-3p
- hsa-miR-4770
- hsa-miR-132-3p
- hsa-miR-3065-3p
- hsa-miR-4306
- hsa-miR-188-3p

microRNA set: KCNH8
